Organism: Homo sapiens
Source: Enrichr library Jensen TISSUES
Set type: genes or proteins expressed in a tissue or cell type
Resource: http://tissues.jensenlab.org/

Genes (23):
ADGRG4 ADGRF3 COLEC10 PALS2 ADGRA1 CR1 PRR9 CTSL INSIG1 NRXN1 ADGRF4 CX3CL1 SHISA3 PCAT6 ADGRF2P CAPN8 ADGRL1 ADGRL3 ADGRL2 ADGRG5 DNAJB4 ADGRG7 TRIM15

Gene set: ChaGo-K-1_cell
